PMC7930333-Table 1.XLSX-Exp 1-2 Down-Regulated genes-Unnamed 15
Homo sapiens, Enrichr library Rummagene signatures

Study: PMC7930333
Set type: gene sets mined from supplementary tables of open-access papers
Resource: https://rummagene.com/

Labelled down (296):
ABTB3, ADTRP, ANLN, APOBEC3B, APOBEC3D, APOBEC3F, APOBEC3G, APOBEC3H, ARHGAP11A, ASF1B, ASPM, ATAD2, AURKA, BARD1, BIRC5, BLM, BMAL2, BORA, BRCA1, BRIP1, BUB1, BUB1B, CCDC77, CCNA2, CCNB1,
CCNB2, CCNE2, CD274, CDC20, CDC25C, CDC45, CDC6, CDC7, CDCA2, CDCA3, CDCA4, CDCA5, CDCA8, CDK1, CDK2, CDKN3, CDT1, CENPA, CENPE, CENPF, CENPH, CENPK, CENPL, CENPM, CENPQ,
CENPU, CENPW, CEP128, CEP55, CHAC2, CHAF1B, CHEK1, CHTF18, CIT, CKAP2, CKAP2L, CKS2, CNIH3, CXCL1, CXCL2, CXCL3, CXCL5, CXCL6, DBF4, DCK, DDIAS, DDIT4L, DDX39A, DEPDC1, DEPDC1B,
DKK1, DLGAP5, DNAJC9, DNASE1L3, DNER, DNMT1, DONSON, DSN1, DTL, DTYMK, DUSP6, E2F7, E2F8, ECT2, EDNRA, EPHB1, ERCC6L, ESM1, ESPL1, EXO1, EZH2, FANCG, FANCI, FBXO5, FCRLB,
FEN1, FGF5, FIGNL1, FOXM1, FOXQ1, FRMD3, G0S2, GAS2L3, GEN1, GINS1, GINS2, GINS3, GINS4, GLCE, GMNN, GPAT3, GRAMD1C, GRB14, GTSE1, H4C1, H4C11, H4C12, H4C13, H4C14, H4C15,
H4C16, H4C2, H4C3, H4C4, H4C5, H4C6, H4C8, H4C9, HAS1, HAUS1, HAUS3, HAUS8, HELLS, HJURP, HMGB2, HMMR, ID1, ID3, IL33, ITGA2, ITGA6, KIF11, KIF14, KIF15, KIF18A,
KIF18B, KIF20A, KIF20B, KIF22, KIF23, KIF2C, KIF4A, KIF4B, KNL1, KNSTRN, KNTC1, LIN9, LMNB1, LRP8, LRR1, MAD2L1, MASTL, MCM10, MCM2, MCM3, MCM4, MCM5, MCM7, MELK, MIS18A,
MKI67, MLPH, MMP10, MMP12, MND1, MTAP, MTFR2, NCAPD2, NCAPG, NCAPG2, NCAPH, NCEH1, NDC1, NDC80, NEIL3, NEK2, NEMP1, NET1, NETO2, NOG, NUF2, NUP35, NUSAP1, OIP5, ORC1,
ORC6, PARPBP, PBK, PCLAF, PDSS1, PENK, PHF19, PHLDA1, PIMREG, PLEK2, PLK1, PLK4, PNP, POC1A, PODXL, POLA1, POLE2, POLQ, PRC1, PRIM1, PRKAR2B, PRR11, PSMC3IP, PSRC1, PTGER2,
PTTG1, PTTG2, PTTG3P, RACGAP1, RAD51AP1, RAD54B, RASD2, RFC2, RFC3, RFC4, RFC5, RFWD3, RGS4, RNASEH2A, RNF128, RNF182, RRM1, RRM2, S1PR1, SACK1D, SALL1, SCUBE3, SERPINB2, SGO2, SH2B3,
SHCBP1, SKA1, SKA3, SLC35F3, SMC2, SMC4, SMTN, SNAI1, SPAG5, SPC24, SPC25, SPRY2, SPRY4, SSX2IP, STC1, STEAP1, STEAP1B, STIL, TACC3, TBX3, TCF19, TFPI2, THBD, TJP2, TK1,
TM4SF1, TMEM158, TMSB15A, TNFRSF1B, TOP2A, TPX2, TRAIP, TRIP13, TTF2, TTK, TYMS, UBE2C, UBE2T, VAT1L, VRK1, WDHD1, WDR76, ZNF367, ZNF536, ZWILCH, ZWINT
